pheromone induced larval display defective
Caenorhabditis elegans, WormBase phenotype annotations

Animals are not induced to display surface antigens by exposure to pheromone as observed for Bristol N2 animals.

Identifier: WBPhenotype:0001692
Synonyms: ILD abnormal
Parent terms: is a surface antigenicity variant

Genes whose perturbation gives this phenotype (7):
- che-3 (Cytoplasmic dynein 2 heavy chain 1): (allele) WBPaper00028386
- daf-3 (Smad protein daf-3): (allele) WBPaper00002589
- daf-5 (Ski protein homolog): (allele) WBPaper00002589
- daf-6 (SSD domain-containing protein): (allele) WBPaper00002589
- osm-3 (Osmotic avoidance abnormal protein 3): (allele) WBPaper00028386
- srf-2 (Glycosyltransferase family 92 protein F59C6.8): (allele) WBPaper00002589
- tax-4 (Cyclic nucleotide-gated channel): (allele) WBPaper00028386
